Organism: Dictyostelium discoideum
Source: Gene Ontology annotations
Aspect: molecular function
Evidence codes: IEA electronic annotation

Genes annotated directly (1):
- DDB_G0286701 (hypothetical protein): enables, IEA

GO term: tRNA adenosine(64)-2'-O-ribosylphosphate transferase activity
Catalysis of the transfer of a phosphoribosyl group from 5'-phosphoribosyl-1'-pyrophosphate to position 64 of initiator tRNA.
Identifier: GO:0043399
Synonyms: initiator tRNA phosphoribosyl-transferase activity; tRNA A64-2'-O-ribosylphosphate transferase activity
Parent terms: is a pentosyltransferase activity; is a catalytic activity, acting on a tRNA
